Organism: Drosophila melanogaster
Source: FlyEnrichr library GO Biological Process GeneRIF
Set type: genes linked to the term through PubMed papers that mention both

Genes (17):
sl, Mcm10, Uch, peb, G9a, Su(var)205, syd, Nf-YB, InR, trio, spg, Debcl, N, emc, Delta, Egfr, ss

Gene set: R7 cell differentiation (GO:0045466)
